# Alpha-Fetoprotein, Hereditary Persistence of

Organism: Rattus norvegicus
Source: Rat Genome Database disease ontology annotations
Evidence codes: ISO sequence orthology

A clinically benign autosomal dominant condition characterized by continued expression of alpha-fetoprotein in adult life. Caused by heterozygous mutation in the AFP gene on chromosome 4q13.

Genes annotated directly (1):
- Afp (alpha-fetoprotein): ISO from OMIM; ISO from ClinVar PMID:25741868

Identifier: DOID:9007967
Synonyms: HPAFP
Parent terms: is a inherited metabolic disorder
